Organism: Caenorhabditis elegans
Source: singleCellBase
Tissue: Embryos

Markers, PMID 31488706 (1):
- aff-1 (Cell fusion protein aff-1)

Cell type: Glia and excretory cells, Embryos
Papers: C. elegansA lineage-resolved molecular atlas of embryogenesis at single-cell resolution
